Organism: Homo sapiens
Source: miEAA, NPInter precursor

microRNAs (3):
hsa-mir-148b hsa-mir-194-2 hsa-mir-148a

microRNA set: LDLR
